Anthraflavic acid
Homo sapiens, Probes & Drugs

Targets (5):
- ESR1 (estrogen receptor 1): biochemical pActivity 6.24
- ESR2 (estrogen receptor 2): biochemical pActivity 5.89
- MAOA (monoamine oxidase A): cellular pActivity 4.94
- MAOB (monoamine oxidase B): cellular pActivity 5.25
- UGT1A1 (UDP glucuronosyltransferase family 1 member A1): cellular pActivity 5.42
